L-methionine (S)-S-oxide reductase activity
Macaca mulatta, Gene Ontology annotations

Catalysis of the reaction: [thioredoxin]-disulfide + L-methionine + H2O = L-methionine (S)-S-oxide + [thioredoxin]-dithiol.

Identifier: GO:0033744
Synonyms: methionine-S-oxide reductase activity
Parent terms: is a oxidoreductase activity, acting on a sulfur group of donors, disulfide as acceptor
Aspect: molecular function
Evidence codes: IEA electronic annotation

Genes annotated directly (2):
- MSRA (methionine sulfoxide reductase A): enables, IEA
- PRSS55 (serine protease 55): enables, IEA
